Organism: Homo sapiens
Source: Enrichr library PFOCR Pathways 2023
Set type: genes read from a pathway figure of a published paper
Resource: https://pfocr.wikipathways.org/

Genes (31):
- ADSL (adenylosuccinate lyase)
- ADSS2 (adenylosuccinate synthase 2)
- AK2 (adenylate kinase 2)
- ATIC (5-aminoimidazole-4-carboxamide ribonucleotide formyltransferase/IMP cyclohydrolase)
- CAD (carbamoyl-phosphate synthetase 2, aspartate transcarbamylase, and dihydroorotase)
- CMPK1 (cytidine/uridine monophosphate kinase 1)
- CTPS1 (CTP synthase 1)
- CTPS2 (CTP synthase 2)
- DTYMK (deoxythymidylate kinase)
- G6PD (glucose-6-phosphate dehydrogenase)
- G6PDX
- GART (phosphoribosylglycinamide formyltransferase, phosphoribosylglycinamide synthetase, phosphoribosylaminoimidazole synthetase)
- GMPS (guanosine monophosphate synthase)
- GUK1 (guanylate kinase 1)
- PAICS (phosphoribosylaminoimidazole carboxylase and phosphoribosylaminoimidazolesuccinocarboxamide synthase)
- PFAS (phosphoribosylformylglycinamidine synthase)
- PNP (purine nucleoside phosphorylase)
- PNP2
- PPAT (phosphoribosyl pyrophosphate amidotransferase)
- PRPS1 (phosphoribosyl pyrophosphate synthetase 1)
- RPE (ribulose-5-phosphate-3-epimerase)
- RRM1 (ribonucleotide reductase catalytic subunit M1)
- RRM2 (ribonucleotide reductase regulatory subunit M2)
- TK1 (thymidine kinase 1)
- TKT (transketolase)
- TYMP (thymidine phosphorylase)
- TYMS (thymidylate synthetase)
- UCK1 (uridine-cytidine kinase 1)
- UCK2 (uridine-cytidine kinase 2)
- UMPS (uridine monophosphate synthetase)
- UPP1 (uridine phosphorylase 1)

Gene list: PMC7962738 F2
Study: PMC7962738
